Organism: Bos taurus
Source: Gene Ontology annotations
Aspect: biological process
Evidence codes: IEA electronic annotation

Genes annotated directly (1):
- KPNB1 (karyopherin subunit beta 1): involved in, IEA

GO term: ribosomal protein import into nucleus
The directed movement of a ribosomal protein from the cytoplasm into the nucleus, across the nuclear membrane. At least some ribosomal proteins, including rpl12, uses the importin 11 pathway as a major route into the nucleus.
Identifier: GO:0006610
Synonyms: ribosomal protein import into cell nucleus; ribosomal protein transport from cytoplasm to nucleus; ribosomal protein-nucleus import
Parent terms: is a protein import into nucleus
